Organism: Homo sapiens
Source: DisGeNET, all sources
Class: Congenital Abnormality

Score 0.1 to 0.3 (14):
- CHRNG (cholinergic receptor nicotinic gamma subunit)
- DCC (DCC netrin 1 receptor)
- FLNA (filamin A)
- FLNB (filamin B)
- MEOX1 (mesenchyme homeobox 1)
- MYH3 (myosin heavy chain 3)
- RAD51 (RAD51 recombinase)
- MAP3K7 (mitogen-activated protein kinase kinase kinase 7)
- NTN1 (netrin 1)
- RBM8A (RNA binding motif protein 8A)
- DNAL4 (dynein axonemal light chain 4)
- FANCI (FA complementation group I)
- SALL4 (spalt like transcription factor 4)
- MYO18B (myosin XVIIIB)

Score below 0.1, mostly text-mined (1):
- BMP2 (bone morphogenetic protein 2)

Disease: Fused cervical vertebrae
UMLS: C3887527
